# structural constituent of proteasome

Organism: Homo sapiens
Source: Gene Ontology annotations
Aspect: molecular function
Evidence codes: IDA direct assay; IEA electronic annotation

The action of a molecule that contributes to the structural integrity of the proteasome.

Genes annotated directly (12):
- PSMA1 (proteasome 20S subunit alpha 1): enables, IDA PMID:27493187; IEA
- PSMA7 (proteasome 20S subunit alpha 7): enables, IDA PMID:27493187; IEA
- PSMB2 (proteasome 20S subunit beta 2): enables, IDA PMID:27493187
- PSMA5 (proteasome 20S subunit alpha 5): enables, IDA PMID:27493187; IEA
- PSMA2 (proteasome 20S subunit alpha 2): enables, IDA PMID:27493187; IEA
- PSMB3 (proteasome 20S subunit beta 3): enables, IDA PMID:27493187
- PSMA3 (proteasome 20S subunit alpha 3): enables, IDA PMID:27493187; IEA
- PSMA8 (proteasome 20S subunit alpha 8): enables, IEA
- PSMA6 (proteasome 20S subunit alpha 6): enables, IDA PMID:27493187; IEA
- PSMA4 (proteasome 20S subunit alpha 4): enables, IDA PMID:27493187; IEA
- PSMB1 (proteasome 20S subunit beta 1): enables, IDA PMID:27493187
- PSMB4 (proteasome 20S subunit beta 4): enables, IDA PMID:27493187

Identifier: GO:0140756
Parent terms: is a structural molecule activity
